Organism: Gallus gallus
Source: Gene Ontology annotations
Aspect: biological process
Evidence codes: IMP mutant phenotype

Genes annotated directly (1):
- APOA1 (apolipoprotein AI): involved in, IMP PMID:26549235

GO term: negative regulation of lung ciliated cell differentiation
Any process that stops, prevents or reduces the frequency, rate or extent of lung ciliated cell differentiation.
Identifier: GO:1901247
Synonyms: down regulation of lung ciliated cell differentiation; down-regulation of lung ciliated cell differentiation; downregulation of lung ciliated cell differentiation
Parent terms: is a negative regulation of epithelial cell differentiation; is a negative regulation of multicellular organismal process; is a regulation of lung ciliated cell differentiation
Regulates: negatively regulates lung ciliated cell differentiation
